sperm head-tail coupling apparatus
Xenopus laevis, Gene Ontology annotations

A centrosome-based structure consisting of two cylindrical microtubule-based centrioles and associated components which anchors the flagellum to the sperm head.

Identifier: GO:0120212
Synonyms: head-tail coupling apparatus
Parent terms: is a cellular anatomical structure
Aspect: cellular component
Evidence codes: IEA electronic annotation

Genes annotated directly (2):
- ift88.S (intraflagellar transport 88 S homeolog): located in, IEA
- spata6l.L (spermatogenesis associated 6-like L homeolog): located in, IEA
